Organism: Homo sapiens
Source: Harmonizome dataset JASPAR Predicted Human Transcription Factor Targets 2025
Set type: transcription factor
Association: target gene-transcription factor associations predicted using known transcription factor binding site motifs
Measurement: association by computational motif search

Genes (2500):
H4C15, H3C7, H2AC11, P2RY8, CT45A8, PTBP1, SMIM5, H2BC4, RAB33B, SLC39A13-AS1, LYPD8, RNASE1, SPDYE8, KCNN4, SHOX, DUSP13B, ARPIN-AP3S2, FZD9, S100A9, ALPK3, PRKCZ, IL3RA, PRAMEF20, ZNF714, TSPAN32,
PKD1L1, BCL11B, NHERF2, KLC4, ZNF77, PRDX1, TMPRSS5, RAB3GAP1, CST5, CD22, UROS, BCCIP, ARSF, RBM14-RBM4, AJM1, CRELD2, XAGE1A, FBF1, AKAP17A, KLF18, ATP6V0E1, CT45A7, NR1I2, RNASE8, CYP3A7-CYP3A51P,
ACSM1, NRDE2, RNF125, ASMT, GID8, NMRK2, SOHLH1, TSTD1, SOAT2, SIMC1, NDUFA6, SNRPD2, TBC1D26, GPR35, NR2C2AP, PNKD, MIA, CCM2L, SYT12, KRTAP2-3, RPIA, OPN1MW3, IGFL1, KRTAP5-11, RNF138,
MUC12, FAM246C, FAM246B, KYAT1, NAPSA, HNRNPCL4, RBM3, RIPK2, CIRBP, MX1, BRWD1, BTNL3, MRPL4, CXCL10, POLR1A, GOLGA8N, GET3, SLC2A4, DHRS7B, UPP1, ZNF3, MRGPRD, NUDT19, RANBP1, C5AR1,
PHGDH, SPNS1, MAVS, GLT6D1, CCDC12, FSCN3, ZNF621, C1QTNF5, CAPN11, RRAD, TSPO2, SPTBN2, TOP6BL, PSMB11, SLURP1, IFI6, SPINT2, SUMF1, CYP27B1, AKAP14, BANP, TARP, GNPDA1, SLC19A2, ASB16,
RGPD3, MAGEA9B, GRAMD1A, CPA4, RBP7, OR52I2, FAM221B, RMI2, RPL36, KDSR-DT, CACNA1E, SLC6A20, EDDM3B, HTR7, CEMIP2, ING4, FBXO6, MIGA1, PDE4C, WDR83OS, TANK, ARK2C, KCNK7, SLC16A3, FAM25G,
GIPC3, TCF19, CCHCR1, ELP3, ZG16, HMBS, RNASEH1, WDR43, KCTD11, COQ6, TRAPPC6A, ATF7, ZC3H7B, SPANXA2, MRPL43, PLIN2, PARP12, PTDSS2, CCDC144A, NR1I3, BOLA2B, DPP6, HOOK1, LHFPL5, SERPINF1,
ZNF334, EMILIN1, IL34, MRPL33, DUT-AS1, PROM2, FANCA, IKZF4, IFITM1, LRP5, SPDYE6, PRELID3B, CPNE2, C1QTNF1, ERLN, SYNE2, MPP2, GOLGA8J, TBC1D3G, AFTPH, EIF2AK3, SIRPG, RAB25, BIRC7, ZFC3H1,
MCM7, CSNK1E, RBM6, SPACDR, CCER2, FDPS, EIF5AL1, SPACA4, NWD1, SLC5A5, MKNK2, VDAC2, ITGA2B, ZNF446, GTF2IRD2B, PRDX4, GOLGA8Q, ARHGAP33, NR5A2, GOLGA8T, AP5S1, PAIP2, PIP5KL1, EEF1AKMT4-ECE2, SDCBP2,
ZNF713, CCDC93, PUM3, RIBC2, SMC1B, IRGC, CARMIL2, ZNF880, NADK, TMX2, LILRA5, EDDM3A, QPRT, MDM4, CNDP2, RIOX1, ANXA8L1, LOC107987479, PDK3, KLC3, SAA2, RNASE6, SYPL2, KRTAP13-4, EPX,
AMMECR1, GNG5B, TPTE, NEU2, TMEM147, TMEM82, MPV17, SPATA25, PCMTD2, NAT14, TGM7, SLC23A1, RNF187, OR2I1, SFXN3, TOR1B, MMP1, CORO7-PAM16, LCP2, SLC16A12, CAMLG, TPSB2, GPR32, PRMT1, SLK,
GCGR, SLC3A1, RRM1, ZNF672, SLC61A1, POTEA, INTS8, KPTN, LPIN1, IFNL2, CCDC9, MED18, PXDNL, TMEM270, CCDC42, TGFB1I1, MCAT, TSKU, ZMYND12, SLC48A1, LRIF1, PRPH2, AZIN2, AK2, IBTK,
MRTFB, CFAP73, IL32, ZNF540, NFKB2, GPRIN3, PLAAT4, IFT80, NUDT1, MRM2, CCDC174, FZR1, CAPN8, SEPTIN4, CYSRT1, AIPL1, DNM1L, H2AC20, RIPK3, MAP1S, GFI1, GYS1, GPRIN1, CHCHD6, EMCN,
GOLGA6L9, TGIF1, NPRL3, PSME3, RPL39L, PSG8, RLF, GABPB2, SLC25A15, APLP2, SPMIP3, COX6B2, RPLP2, SCGB1D4, DPPA5, PLEKHO2, AMPD2, NLRP3, ZFHX2, THTPA, RNF207, MIPEP, MYL7, SLC25A45, ISLR2,
SLC38A3, DCTN2, APOH, GPR107, CARD16, SULT1A4, DEF8, ATXN7, LYZ, TSPYL5, SEC61A2, NUP50, TM4SF19, COQ10A, CNGA3, VAMP5, CPXM2, EEF2KMT, ZNF592, PRR20E, PON3, P2RX3, SLC25A41, NPM2, RSAD1,
BPIFA3, MYBPC3, FMO4, UFC1, FANCD2OS, GOLGA6D, GOLGA6B, MOB1B, CT45A10, OR52H1, SPSB1, SLC26A4, CHI3L2, PLOD1, NIT2, UNC13D, CD70, OR51G2, ZNF679, TRIM58, RAB40C, STK11, RCBTB2, HOOK2, GOLGA6L10,
SPACA3, PLA2G2C, PRPF38B, PLOD3, FCHO1, CCDC159, ATPAF1, GPR160, GDNF, ZNF689, TRIM51, LAIR2, OR10S1, REXO4, RPS27, LY6G5B, SLC25A42, LCLAT1, NUP85, RPP21, TXNDC2, LNC-LBCS, KRTAP6-3, OR56A5, GABARAPL1,
SHARPIN, MRAP, LHFPL7, MAIP1, SEPTIN5, SRSF10, DPP7, TSGA10IP, LANCL3, EDN3, CCDC117, CEACAM4, NOBOX, FSCN1, MAP4K2, RNF151, SPATC1, TEC, MRC1, CRK, LRRC25, MATCAP2, METTL27, BTBD16, PGGT1B,
ANLN, RITA1, DMBT1, HECA, IL36B, EXTL2, SLC30A7, CEACAM18, TRRAP, REG3A, MRRF, GUCY2C, DUOXA1, PRAMEF14, PRAMEF13, ZNF211, TPSG1, MYD88, CATSPER1, SLC16A5, IQCF6, SMIM18, WNT5A, OR4N4C, NLRP14,
ZNF214, MOGAT1, ZNF474, IL1R1, PLPPR2, ANXA10, PIWIL3, TSPAN15, POLR2J3, FBL, TRIM6-TRIM34, OR1G1, NEIL1, ATP4B, SMIM42, TRNP1, RGPD4, CIMIP7, C1QTNF8, KRTAP2-2, CBLIF, SPIB, ETFB, PARP16, MYO15B,
DDX46, OXA1L, AZU1, NUTM2F, TEX35, CELA3B, ACSM5, PTCRA, TNFRSF10C, SRSF5, PPM1A, PORCN, BAZ2A, HACL2, CGB5, DEFB136, DDX56, MRAP2, MX2, LRFN3, MTHFD1L, KCNH8, EI24, ZNF69, TEX44,
MANBAL, LTV1, ACOT2, TMEM278, GRK2, RSPH6A, HMOX2, TBC1D3, ARSD, OR4X2, YARS2, KRTAP10-11, SLC19A1, RBPJ, SPATA31C2, AMT, ATP5MGL, BLK, ZNF493, TPRA1, TTC38, TBC1D12, PROC, PHKB, LMF2,
ZNF491, SMCO2, EID3, WASH8P, TTYH3, PLBD2, EBF2, TSSC4, FAM3D, SARM1, KAT5, LCE3A, SLC7A4, CAND2, SPDYE11, SPDYE12, WFDC3, DNTTIP1, TTLL1, PRAMEF2, FASTK, ZNF490, BORCS7, OSTF1, NMRK1,
MSANTD3-TMEFF1, COX8A, ACOX2, CTDSPL2, MRPL35, SIRAL2, CSRNP1, OR6C65, ZNF304, GP6, SULT2B1, ZNF771, OR51B4, ARG2, PLPP6, SPINT1, CMTM3, AKAP5, GMPPB, PACRG, UPK3A, ATP6V1E1, BCO1, SLC17A4, PHLDB2,
RBM18, RPSA2, DCT, TMEM208, FUT3, DLC1, EXOSC3, PARP2, TDRD9, MYZAP, HIGD2A, NOP16, KIF2C, PRSS41, TOMM5, ZNF737, SH3RF2, COPS7A, EHD2, OR6M1, CXXC5, SLC35F2, GIPR, CLN8, HDGFL1,
TTC19, ZSWIM7, TSPAN4, RNF2, FSTL4, RASSF3, OR1K1, NPIPA8, PMEPA1, CST4, OR2J3, DRG2, CLPS, CDK3, OTUB1, CDK12, MYSM1, BTBD19, NOP14, TNFSF12, SPACA9, LENEP, CETP, SLC7A8, MLST8,
ITPA, KRT72, SSX5, TOM1, SIDT2, EXOC3L2, OR4N4, KAT8, CARD10, CIMAP1B, CCR7, CRTC1, PRKDC, MCM4, CSNK2A3, PRKRIP1, ATG101, ZNF579, P4HA2, HLF, THOC5, CLEC3A, ASDURF, PRICKLE1, EMP3,
CLN5, SLC11A1, FGF21, ZBTB37, AP3B2, MED12L, H2BC17, SCART1, MDFIC, SLPI, ERICH6B, SPANXB1, TRIM49C, PPP1R9B, NINJ1, CELA3A, DAND5, CYB5D2, VPS52, RPS18, DAG1, TCAP, OR10R2, AP2M1, AGMAT,
OR2AT4, TXNRD3, NELFCD, LTBP1, POLR1B, NTPCR, PLP2, HUS1, OSGIN2, EFHD1, PTCD3, RAB17, AGXT, AVEN, TMEM236, GOLGA7, CFTR, SLC30A5, IL21, NIPSNAP3B, PACRGL, PRELID3A, EGFL7, ACOT8, PLIN1,
TTR, HAUS5, CORO1A, RRP1B, CLCNKB, NSG2, FEZ2, ANKRD61, NCF2, PCDHGA5, SCAP, VPS37B, PDE10A, MOSMO, LTBP4, PCBP4, OR14A16, FMNL1, DPRX, CLDN19, PMPCB, FBXL2, DEFA6, LCE1A, TSSK4,
THG1L, UQCR11, TSPAN16, LDLRAD4, PDE6C, SLC39A5, BFSP2, VPS35L, PRRT2, SLC39A13, SCCPDH, MYO3A, MMP28, CST1, DBNDD2, ABCC10, SYNGR2, SENP8, SGSM1, TSC2, MEIOSIN, FABP1, TSSK6, CEP295, OR2H1,
OR11A1, MBD3L3, RAB43, NRBP1, TMEM109, TWF2, ZNF700, MMACHC, MAGIX, CLEC17A, HLA-E, FANCG, HERC1, H2AJ, HKDC1, TMEM89, RPL3L, USP17L2, TMEM254, KCNJ11, MTMR1, KCNMB3, EXOSC4, RBCK1, TIPE2,
CDPF1, NICOL1, PTPRA, ALG12, OR10J1, ZNF569, DGCR6L, FUT6, TTC24, SLC2A6, STEAP3, PQBP1, GPHRA, SCNN1D, SDHAF4, PRSS54, GINS3, LDLRAD1, METAP2, PFAS, STK4, PDHB, ABRA, CCN4, BORCS6,
SLC22A4, PPP6R3, ASCC1, PLEKHG2, ZNF513, CD151, BRK1, ARHGEF1, NFILZ, MAP2K5, CCDC149, CA5A, OR8H2, LTBP3, KRT17, ZNF763, MYL5, LRP12, BBX, HLA-F, FEM1C, ZNF66, PTPN6, CCDC200, GBP2,
NBPF3, RPL26L1, CD8B2, SLC35G6, INS-IGF2, INS, GPATCH1, IL9R, BOLL, NKG7, H2BC21, DCAF4L1, AIMP2, GOLGA8H, VPS72, CSF2RA, MBL2, SMCP, KCNJ2, TNNI3, LGALS12, ARF1, ZNF212, CTHRC1, PHLDB3,
LRRC37A3, ACSBG2, SCN4A, ZNF282, ZEB1, FABP3, LDHAL6A, IL1RAP, NUP35, BRPF3, CTAG1B, TRMT44, ATP11C, CEP85, PRSS48, UNG, TMUB1, FCRLB, REM1, TMEM131L, CRCP, ANKRD26, FPR3, OR11L1, PDCD6,
NNT, DUSP14, SYT8, PI16, GLYCTK, FPGS, NANOS3, CLUL1, SLC25A6, NCKAP1L, POLR2D, FAM90A3, UBQLNL, SESN3, ZNF761, SYCP2, TIGD6, PSMA1, ITIH2, CX3CR1, TLCD3B, TPD52L3, ZZEF1, PAWR, IL27,
GATD3, DHX9, TSC1, STOM, SLC6A18, FAABTP, ID2, OR2T5, ALDH16A1, HHATL, INSIG2, IGSF21, ZNG1A, WNT5B, UNC45B, LRRC51, NPAS4, ACOT4, FTSJ1, SMIM30, TFF3, OXCT2, SLC29A4, RNF8, CD300A,
ZNF185, TTBK2, KCTD13, STEAP4, TFR2, AQP2, DNAJC18, MAP3K19, BPNT1, NDUFS5, MYCBP2, DNAAF2, PAPLN, TSPO, CT47C1, ALDH2, MUC4, FETUB, PHF20, UMOD, CTAG2, OR2W1, NDUFAF4, TMEM175, CASS4,
HNRNPUL2, DNAI2, ARL8B, RNF141, GNA11, LDLRAP1, PSG5, TELO2, HDAC3, RELL2, SH2D1A, LOXHD1, HTR6, CSNK1D, SAAL1, RABEP2, PBX4, GPR119, ASB10, CNOT8, SPDYE18, NACA2, CHAMP1, PCYOX1, DPEP2,
OVCA2, MUSK, RPS15, MAP2K6, LACRT, BBS1, NDUFB9, SGK3, RNASE12, TVP23C-CDRT4, TMIGD2, FGFR3, CPQ, SPMIP7, VAMP7, OARD1, CES4A, APOC2, BCL9L, GALT, SERPINA2, RNASE3, CLDN34, RHOA, ART3,
GBA1, RAP1B, PEMT, NUP107, GLTPD2, ZSCAN25, MS4A15, PSG9, PSG3, PHF19, COL21A1, ATP1A4, KRTAP9-1, CDC42SE1, ZNF480, LGALS3, NCCRP1, SRRM5, MOG, ZNF157, RCHY1, SLC3A2, ZNF843, KIF3C, TNFAIP2,
RASSF7, OBP2B, NIBAN3, LYZL4, RPP40, BOLA1, LRRC58, DEFB131A, ACBD3, BCL2L13, RNF7, HAUS1, ATP5F1A, PSG7, SNRPF, DNAJC19, TMEM97, PRELID1, RAB24, ST8SIA2, DRC7, E2F8, ABCF2, PRKACG, ZNF394,
CDKL2, PCDHGA8, DEFB115, TMEM205, ZNF101, BOD1L1, PSTPIP2, RBL1, RINL, SLC46A1, EPCIP, RBFOX3, PSMB10, NIPSNAP2, OR8J1, LEPROT, TRMU, SH3D19, PLCD1, TULP2, PNOC, LY75-CD302, PRPS2, ASCL5, ACP2,
CDC42EP5, FKBP2, SLC25A3, RGPD2, LLGL1, LMNTD1, NRXN3, EEF1AKMT3, NR2C1, SPACA7, CECR2, ZNF675, GAL3ST1, MAGEB17, MARVELD1, WDFY2, MYBPHL, CCL22, SNRNP70, CFAP20DC, ZBTB7B, MATN2, PABPC5, CYP19A1, CLDN6,
ITGB1, SERPINA6, OR2AG2, EVA1A, OR2A12, NPEPL1, MAGEA11, USP43, PTER, LRFN4, ZNF561, CEP162, MAGEB18, DNAAF3, PGLYRP3, LIN7B, TPRX2, CCDC71L, TTLL11, FOXO4, C5AR2, SLC6A13, CD1E, MAGEB2, FTSJ3,
CHURC1, CHURC1-FNTB, KATNA1, HOMER3, CHEK2, VPS25, TNFSF13B, ZGLP1, SVOPL, NLRC3, TSEN15, CCDC63, SLC22A1, MEAK7, CRTAM, S100A5, PAPOLG, SCIMP, ARHGAP30, CALML6, MDM2, MMP24OS, LAMP3, FAM90A1, CHRNB2,
MYO1F, OR52K1, PRTN3, NDUFA11, PPP1R27, FAM234A, SSX4, BEST4, CATSPER4, DPYS, ITGAL, HORMAD2, FAM174A, KCTD5, ZNF583, RBM5, BAG5, CERS3, CFHR5, ZSCAN16, ANKRD28, PKMYT1, NLRP1, FMOD, CABYR,
TANGO6, AQR, LHB, ZFYVE21, TSC22D2, LY96, GFM1, SLC25A5, RIC3, NINL, LDLR, GPR33, PHYH, KRTAP8-1, OR2D2, CYP4F12, NANOGNB, CD300LF, INAVA, DUXA, GOLGA6L4, SMYD1, OR10A5, KBTBD7, KBTBD6,
HELB, TMSB15C, ZNF440, PTP4A1, TMPRSS3, CADPS, XDH, TBC1D28, TIMP4, TXLNA, CHCHD3, HOXB7, MSL3B, RNF220, NANP, LCN15, ZRANB1, ARMCX1, MTRF1L, SMLR1, OOEP, LASP1NB, POLR3D, OR14A2, LY6E,
SCYGR3, PDE11A, SULT1C3, DCAF11, WDR64, GABARAP, TYMS, ZNF208, ETFBKMT, CHEK1, ACTBL2, CHST6, TTC5, BLOC1S5, BCL2L12, CCDC66, NF1, EXOC1, FGD2, MEI1, LARP4, CIDEA, PIGU, RAB3IL1, JMJD8,
TACO1, MTPAP, ZNF729, PLA2G15, ALDOC, ARHGEF39, RETN, LRRC8A, TBP, CIMIP2C, SIKE1, MT1F, CYB5B, PKD2L1, TUBA3D, RWDD3, GOLGA6C, NUTM2D, DDX10, BCAP31, FTO, ABHD4, RTF1, ABCA12, CDIPT,
APOC4, SPECC1L, PTGDS, USP42, MICU3, CYP11B2, RND3, NUTM2B, NUTM2A, ZGPAT, CCAR1, LEMD3, RUNX3, OR6V1, NDST1, OAS3, DNAJC5B, EXTL3, WHR1, MYO7B, IGF2R, FAM174C, KRT25, ABCC1, GYPE,
ICAM1, ACRV1, PATE2, AGGF1, C4BPB, SUPT7L, MRPL37, GRM1, ZNF385A, UCK1, EFEMP2, EEF1A1, TMOD3, NFATC2IP, CXCR1, LRRC28, TTC23, GDF10, BRCA2, ZAR1L, ATF7IP, UBE2D4, URGCP, AK4, UGT2A1,
SKI, UBE2L3, GAR1, KRTAP5-7, OR56A4, SCN11A, WDR48, TRIM2, EPS8L3, STT3A, AHSA1, RP1L1, FUNDC1, RPRD2, PAPPA2, TMPRSS2, FGF13, TRIM29, SDHAF1, SEC61G, HELLS, CT45A5, CFAP161, NDUFB10, CCL26,
CRIP2, KLHDC8B, SLC27A1, AKT1, CHRNB4, HEPACAM2, ACTG2, OR52B6, DIDO1, BBIP1, ZNF503, DPH7, GFRA3, VMAC, ACTL8, SLU7, ITGAX, PXMP2, GON7, TAB3, CRYBG3, SARS1, TTLL2, AP5B1, ADAM20,
PARK7, XAGE5, HLA-DPA1, GTF2IRD1, FAM90A10, FAM90A19, EFHC1, POMGNT1, WDR45, CSP2, CELA1, WNT3, WNT9B, CCDC74B, ST3GAL6, MRO, DEFB106A, TAPBPL, E2F4, MIDN, GCM2, ZIM3, COPS4, HLA-DQA1, SPMIP10,
CENATAC, GGTLC3, SPDYE13, HTR1B, AIMP1, STX18, OR5T3, NCKIPSD, RNF167, TMEM156, MFNG, ACE2, WDR97, RAB8A, NDUFS2, SRSF3, ESRP2, FCRL5, HAX1, TGIF2, TBX10, CGN, CA4, CDKL1, OR13J1,
SELENOW, PALLD, TPPP2, FABP6, SNX15, NOL12, CLSTN3, MIEF2, DEFB119, STARD3, CNPY3, ZNF429, PNRC2, GPD2, MYOD1, SLC6A12, BMP8B, LILRA6, ARHGEF5, SLC4A1, SYNGR1, ZDHHC18, SLC35D2, CAPN9, TIMM10B,
ARFIP2, KCTD19, LRRC36, ITGA8, LSP1, FCRLA, USHBP1, DEFB103B, SIAH1, CTXN3, MOCS3, MICAL2, TAC4, CFC1, CCDC183, GALR3, CYP3A4, MGST2, NAMPT, CDC42EP1, FAM219B, PTS, COPS3, OXT, ADAM15,
ANKRD55, TTC36, OR1L6, RRAS2, AKAP4, GALNT12, TSKS, FERMT3, COXFA4, SPATA45, TBC1D3B, TBC1D3I, NR3C2, TMEM191C, ZNF676, SYNM, NDUFB2, VPREB3, SUSD2, COX4I2, P2RX6, OGFOD2, SNAPC2, SLC35H1, VWC2,
CT45A1, MMP12, RSPH3, FAM107A, SEC14L2, PPP2R3A, PTPRU, MBD5, MSH6, GPR152, TMEM86A, CEBPZOS, UTP25, SSBP3, HSPA13, ALDH7A1, HOXD4, SLC34A1, SMOX, IMPA1, ANXA1, CLPP, COLEC11, USH1G, MTDH,
CCDC68, TLCD1, NCLN, FFAR2, TEX13B, GJA8, CYRIB, FHDC1, FAM3C, A2ML1, CLASP2, CCDC69, SDHAF3, KNG1, USP19, JAGN1, MANEA, QRFPR, SPAG4, GPS1, SYTL5, ROM1, PRCC, NBR1, BRCA1,
ODAPH, ZNF814, ANKHD1-EIF4EBP3, EHD1, SRGAP1, RPL34, TBC1D13, LCN2, RUNDC3B, FAM90A17, FAM90A16, FAM90A9, FAM90A8, FAM90A18, IRF4, SLC25A11, DPM1, ZNF623, SPDYE17, RPS13, IKBKG, LAMTOR3, TPST1, GTF2H2, CHAC1,
OR8G3, EPN2, SUB1, MAGEE2, PIP4K2C, GSTM4, HERPUD1, TBATA, LRPPRC, ECM1, AHNAK, ADIRF, SEC24A, OR1L3, HMGXB4, SPOCK2, CCL25, CYP1B1, ACCSL, DCLRE1A, ALG3, TXNRD1, EEF1AKMT4, ATP5MJ, ARMC12,
TWIST1, TMEM129, ELOB, SLC28A1, KRT83, CDCP2, MTO1, SERHL2, SLC7A13, CLDN20, SNAP47, POLM, ZNF543, GNA15, IQCF5, AMN, RHOXF2B, GARIN5B, RPL3, TXNDC11, POM121, RBAK-RBAKDN, ZFP64, COQ3, AGAP9,
FUT5, ZNF532, SPSB4, OR2A4, ODF2, RDH5, CFAP36, SPDYE16, RRP8, ILK, TSGA13, PPFIA3, AEN, OR51T1, PLAAT2, CWC25, BCL2L15, ACOD1, PDCD4, ENTPD3, TRIM69, IFNAR2, ATP5PO, SRARP, ZCCHC12,
EBI3, FICD, CEACAM8, SEC62, MFN2, LILRB2, FPR2, PI4KB, CEACAM1, PYDC2, MAST3, LRRC24, UBE2NL, SLC2A1, SIGLEC8, SAP18, CNN2, TRIM38, ADAR, STOX1, TACC2, APEH, GCC1, TMEM62, CYP2W1,
LRRC8C-DT, SPMIP4, TMEM132A, GSTP1, OSBPL7, DDX39A, CD1D, WFDC1, BIRC5, SYNPO2L, CREB3L4, TOMM20, UTP11, LCE3E, ASB2, CELSR3, KRT24, PPP2CA, ARHGAP40, NAA16, ANKRD33, DMAP1, KPNB1, MED9, SMG1,
SLC25A28, ABI2, AIFM2, BRIP1, SDR9C7, PHLDA3, GINS4, ABHD11, DYRK4, DDX20, IFFO1, PDLIM2, PRAMEF17, RAD54L, DHX35, HOXC13, TTF2, OR5D14, RAB3B, LRRC66, LILRA4, NCF1, COX6B1, HRAS, PCDH1,
LGALS9C, CMTM7, KRT79, MXD3, ZNF133, MLXIPL, TRIM49B, ANKLE1, RHBG, TMEM42, SLC27A2, SPAG17, FCER2, CKS1B, SHC1, ACAA2, BRD1, TMEM250, ZNF534, KLKB1, SH3BP2, FRMPD4, HNRNPM, FAM161B, LOC124905743,
IDI2, MED19, UHRF1, OR5C1, BRD2, SOCS4, XAF1, TRO, ANO9, KISS1R, ARPC2, L3MBTL2, KHDC4, ZC3H12D, KIF13A, NISCH, CHRNB1, ZBTB10, GPX4, CCDC22, LIMS1, ARHGEF15, DOT1L, ABRAXAS2, FOXE3,
MYCBPAP, RDH11, PADI6, TRPC3, CCR3, CXCL17, SLC71A2, HOMEZ, SLC2A5, OR11H1, OR11H12, OR2F2, CD300E, UQCR10, SRRM1, MAEA, MRPL55, WNT16, DPYSL4, MGAM2, CTCF, ANKRD36, SLC25A52, ZBTB7C, NDUFA10,
EPHX3, POLD1, DOK7, PDCD5, PPIL2, S100A4, DDX23, TMEM273, IGFL4, SPATA12, GRAPL, USPL1, ZNF85, CEL, SYT15, ARHGEF7, TMBIM1, PLCB2, LTB4R2, SHLD1, SBF1, TMEM38B, OR5J2, PNISR, ATAD3B,
AQP10, NDUFB7, MAPRE1, OR5D16, RIOK2, SLC22A7, CD33, PSMD4, KRT78, ECD, MRGPRX1, CALU, DLK2, CTSF, HEXIM2, PSMA6, CTSC, SYT9, PKN1, TLX2, KRTAP22-1, SDHD, TIMM8B, C3AR1, LGALS14,
GPC3, LOC102724652, SSX3, NDUFS7, DEFB4A, SMARCB1, VGLL3, IL17F, SETDB1, SSH3, OR2AE1, INPP5D, ZBTB35, SPC24, MLPH, DUSP16, PTGIR, CSE1L, SEC14L5, EIF3E, EMC2, RNPEP, FUT1, ZNF780B, GNG14,
CMPK1, CLEC2D, TMEM190, MST1R, ITGAD, KPNA5, HID1, SKIC2, CFC1B, ARHGEF11, CNBP, RMND5B, DGAT2, STXBP1, NIBAN2, GPAA1, ENTHD1, LILRA1, MORN1, ARHGEF26, NAPRT, TRAPPC9, BTBD2, SNAPIN, MARS1,
GNAI2, SFRP2, PSMA8, ZNF622, MYO18B, EIF4G1, RBBP6, GMPPA, PRSS58, ADORA2A, PRR19, TBC1D3K, TBC1D3E, KRT5, ZNF80, S100A1, DMKN, OOSP4B, TNFAIP8L2-SCNM1, AKR1A1, PLD4, PRNP, SPSB2, REDIC1, KCNJ6,
HPR, TMC2, ROPN1L, PRXL2A, PDIA5, MPZ, CENPE, GAGE12J, GPNMB, CCNI2, OR4F15, CPLX3, ACR, CAPN3, MAFK, MYH3, SAXO4, ADGRV1, C1QC, SNRPA, SPATA7, RFX2, PIMREG, ZNF475, TFDP3,
IL1A, ENTPD6, RBM22, TNFSF14, CACYBP, ZNF506, HAUS2, LRRC57, YOD1, RAB4A, P2RY12, GPIHBP1, ACTL6A, RFC2, RAB7A, ZNF33A, APCS, TFPI, LIPE, NQO2, TAFA2, RHOD, ELF3, NPR1, DEFB124,
CFAP65, TCIRG1, AMDHD2, FCMR, F2R, LRRC72, SPATA4, WDR55, MYLK, TMEM31, YWHAZ, ARL11, PLIN4, PLAC1, FAM216A, RHOBTB2, OR7G2, MAGEB16, KRT73, PRMT3, MTM1, STPG3, CPPED1, IER3, H2BC13,
PMS2, SCRG1, GOT1L1, SHISA4, USP17L1, NLRP4, NLGN3, MINDY4B, LY6G6F, RAD50, SLC30A6, DDIT3, PHF12, RBBP8, PLAC8L1, KRT19, IFITM10, UBOX5, ACTL7B, PRAMEF7, ZNF581, ZNF580, KRTAP4-8, VWA5B1, ACOX1,
TEN1, CTSB, DLEC1, NR4A1, PLA2G2A, PLEKHB1, GUK1, TNP1, EFCAB12, ERC2, KCNA10, LASP1, RPL23, TRPM8, SLC7A10, DPH2, TOR1A, NPIPB15, ZNF718, SPTLC1, CDHR4, P2RY10, RDH8, OR2V2, BLVRB,
RANBP3L, CBY1, LRRC23, MALSU1, NECTIN4, ZNF782, OR6B3, OR52E5, NHLH1, ZNF221, MYLK2, ANGPTL2, AKNA, KCNK18, L1TD1, KRT76, RDH12, IFITM3, CST2, PAK4, DEK, CLCN1, PPP1R42, VRK1, ZNF197,
SPEM3, TNK2, S100A7, OR52E6, DPY19L2, TNFRSF6B, ODAD2, PRR13, SPDYE2B, SPDYE1, SPDYE2, MRTFA, ACTN4, BATF2, DTX2, AARS2, PRRT1, JHY, ARAP2, EHD4, OSBP2, SORD, FAM216B, METTL21C, ORAI2,
GPD1L, CCDC170, EIF4EBP3, MAP3K7, UNKL, CCDC160, TEX14, IGBP1C, MTIF3, ADAM2, SNRPC, OPLAH, DENND3, GPR25, ZNF595, TUBA3C, NECTIN1, FPGT-TNNI3K, ALS2CL, UGT2B15, COL26A1, FCER1G, ADGRF5, ZNF177, PPP1R21,
SLFN13, CSPP1, IDH3B, MSS51, EP400, LARS1, NPW, CUZD1, ODF1, ITPRIPL1, GALP, NIBAN1, GJB1, VASP, GTF2E2, CTRC, AGRP, ARHGAP36, SERPINA1, ZW10, HSD17B4, ZNG1B, CDCA4, RPS28, ZNF184,
ZNF354A, ELSPBP1, TAF13, ATP2C2, PDAP1, BUD31, SMAD1, NDUFAF1, DHH, SYNDIG1L, CFAP92, SELENOK, CCDC150, SAMD10, VPS4A, UBXN6, MAGEB5, MTFR2, RPL31, CNDP1, DAO, CCDC91, EIF4B, SEPTIN7, HAND1,
ADAMTSL2, VCF2, MRPL10, LRRC46, SERPINE3, DDX11, SMIM10L1, RBM17, SSX2B, ASCC2, REG4, LENG8, MFAP5, FOXR2, OR2G3, HSD17B3, UPF3A, CDK14, TEX36, HSF2BP, EMP1, KLK10, PRAMEF26, OR7C2, CALR3,
MUC20, OR2T12, F12, PPM1K, APLP1, ATP1B2, TMEM204, KPNA7, RAB19, CRYBG2, KRT16, ZNF696, PNPLA3, DSCAM, ANKRD35, HENMT1, HAPLN2, NUP62CL, DNAAF6, ZNF250, CIB3, CLDN5, SUPV3L1, TRPM2, ORMDL3,
DBR1, NACA, RIPOR3, CCAR2, CLEC5A, AGBL4, ELAVL4, CYP4V2, SMPDL3B, RDH13, PTPRCAP, THUMPD3, SRGAP2, PIH1D1, ZNF572, BACC1, PTRH2, DNAH5, FAM110A, GOLGA8S, PKN3, SLC6A2, RAX, CFAP206, SPECC1,
MARS2, CYP1A2, TUBGCP4, ZNF716, OR6X1, MICAL1, CACNA1G, CHST11, SLC23A3, MAP1LC3C, TRIM65, CCDC59, MFSD12, TREM1, SALL4, ADGB, SEC11A, ALKBH7, ZNF136, STS, TMEM33, PRDX2, EMC3, UBB, TP53RK,
HHIPL2, PIGM, HPN, PKD1L2, TIFAB, ADGRG1, TTPAL, TCL1B, KY, KLHL36, IL31RA, PEX19, TIGD3, BRICD5, PLP1, ARL2, SLC30A2, ADPRM, CLIC4, SPARC, SGCA, SQOR, GGTLC1, CELF5, H2AC12,
PGBD1, DNASE1L2, RPL32, ACTRT3, GPM6A, YIPF3, CCDC14, SLC13A4, GARIN1A, PDE6A, SNN, NAT8, LIPT2, POLD3, NAA25, PEX11A, WDR93, CCM2, TADA2B, TIPE3, CSRP1, DDX54, DNAJB6, SEC22A, GNB2,
SCO2, FCRL3, CTSK, TMPRSS6, OVCH1, HSPB8, SFTPA1, ZNF554, SERPINA10, NME1-NME2, GPSM2, RNASE13, KRTAP11-1, TRIM74, NAPEPLD, INTS7, DTL, TSPAN18, LIFR, THNSL2, INSL3, IL25, MED28, PEX39, SSR1,
LAMA4, EFCAB10, ZNF892, AGK, RLIG1, PSMB8, PPARA, PI15, TLR2, NLGN4Y, RRM2, OPRK1, GIMAP5, STAP1, CYP17A1, GTF2H1, HPS5, TAS2R3, COG8, PCYT1B, TNS4, ZNF410, GGCT, DGKI, SDHB,
MFSD6L, AURKB, ARID3A, MYADML2, CNMD, TRAF3IP2, WIPF3, IGSF8, TARDBP, FCGRT, FAM90A15, FAM90A20, FAM90A5, FAM90A13, FAM90A14, C1D, EVPLL, CPSF2, CYFIP2, NSA2, GPAT2, DENND1C, USP21, OR6J1, SMU1,
PCDHGB1, CPA1, NSD2, RAB39A, EIF3I, FOXJ2, SMARCD1, STK17A, TTC27, ATP6V0A2, FCAR, PSMB7, RAB11A, ST3GAL3, ITM2C, PARD3B, RACGAP1, OR52M1, ZNF121, IGFALS, KLHL31, MACC1, HTATIP2, PPCS, STYXL1,
MAK16, B3GNT4, MYO3B, CYP2B6, TRPT1, DEPTOR, MUC2, PKHD1L1, CARMIL3, PDIA3, BLOC1S1, UGT2B4, AXDND1, TSGA10, RNF169, ZCCHC18, NUP93, KLHL12, ZNF724, TUBB8B, UACA, AKR1B15, HNF4G, HSD17B10, IQGAP1,
FBXO7, MRPL17, DNALI1, LEUTX, CDRT4, SAC3D1, SYCE1L, CTNNB1, IFITM2, MIGA2, PRPF8, CCNA2, BAK1, BICDL1, MBD3L5, CCNB3, EFNA4, EFNA4-EFNA3, BROX, AQP12B, FAM220A, SMIM10L3, ITGAE, SASH3, IFIH1

Gene set: RARG
retinoic acid receptor, gamma. This gene encodes a retinoic acid receptor that belongs to the nuclear hormone receptor family. Retinoic acid receptors (RARs) act as ligand-dependent transcriptional regulators. When bound to ligands, RARs activate transcription by binding as heterodimers to the retinoic acid response elements (RARE) found in the promoter regions of the target genes. In their unbound form, RARs repress transcription of their target genes. RARs are involved in various biological processes, including limb bud development, skeletal growth, and matrix homeostasis. Alternatively spliced transcript variants encoding different isoforms have been found for this gene. [provided by RefSeq, Aug 2011] (NCBI Entrez Gene Database, 5916)
Link: https://ncbi.nlm.nih.gov/gene/5916
